microRNA set: Multiple Myeloma
Species: Homo sapiens
Database: miEAA, MNDR precursor

microRNAs (12):
hsa-mir-1184-1, hsa-mir-124-2, hsa-mir-124-3, hsa-mir-151a, hsa-mir-1972-1, hsa-mir-203a, hsa-mir-371a, hsa-mir-451a, hsa-mir-486-1, hsa-mir-509-1, hsa-mir-663a, hsa-mir-664a
